B3galnt1
Mus musculus, miEAA, miRTarBase mature

microRNAs (8):
mmu-miR-466p-3p, mmu-miR-466c-3p, mmu-miR-301b-3p, mmu-miR-466b-3p, mmu-miR-208a-5p, mmu-miR-223-3p, mmu-miR-19b-3p, mmu-miR-5098
